Compounds and their targets, Probes & Drugs
Organism: Homo sapiens

PD190736: SCN9A (biochemical pActivity 5.52)
PD190740: SCN9A (biochemical pActivity 5.52)
PD190877: SCN9A (biochemical pActivity 5.52)
PD191016: SCN9A (biochemical pActivity 5.52)
PD191017: SCN9A (biochemical pActivity 5.52)
PD191018: SCN9A (biochemical pActivity 5.52)
PD191144: SCN9A (biochemical pActivity 5.52)
PD191146: SCN9A (biochemical pActivity 5.52)
PD191378: SCN9A (biochemical pActivity 5.52)
PD191483: SCN9A (biochemical pActivity 5.52)
PD191541: SCN9A (biochemical pActivity 5.52; cellular pActivity 5.52)
PD192398: SCN9A (biochemical pActivity 5.52; cellular pActivity 5.52)
PD190557: SCN9A (biochemical pActivity 5.53)
PD191143: SCN9A (biochemical pActivity 5.53)
PD189515: SCN9A (biochemical pActivity 5.54)
PD189522: SCN9A (biochemical pActivity 5.54)
PD190739: SCN9A (biochemical pActivity 5.54)
PD190874: SCN9A (biochemical pActivity 5.54)
PD190876: SCN9A (biochemical pActivity 5.54)
PD191141: SCN9A (biochemical pActivity 5.54)
PD190384: SCN9A (biochemical pActivity 5.54); KCNH2 (biochemical pActivity 5.56); SCN5A (biochemical pActivity 5.66)
PD192194: SCN9A (biochemical pActivity 5.54; cellular pActivity 5.54)
PD192221: SCN9A (biochemical pActivity 5.54; cellular pActivity 5.54)
PD189591: SCN9A (biochemical pActivity 5.54; cellular pActivity 5.54); KCNH2 (cellular pActivity 7.52)
PD189390: SCN9A (biochemical pActivity 5.55)
PD190636: SCN9A (biochemical pActivity 5.55)
PD190637: SCN9A (biochemical pActivity 5.55)
PD190873: SCN9A (biochemical pActivity 5.55)
PD191272: SCN9A (biochemical pActivity 5.55)
PD191898: SCN9A (biochemical pActivity 5.55); SCN5A (biochemical pActivity 5.15); SCN1A (biochemical pActivity 5.35)
PD191705: SCN9A (biochemical pActivity 5.55; cellular pActivity 5.56); SCN5A (biochemical pActivity 5.03; cellular pActivity 5.03)
PD189969: SCN9A (biochemical pActivity 5.56)
PD191271: SCN9A (biochemical pActivity 5.56)
PD191930: SCN9A (biochemical pActivity 5.56; cellular pActivity 5.56); SCN5A (biochemical pActivity 5.7; cellular pActivity 5.7)
PD190635: SCN9A (biochemical pActivity 5.57)
PD190731: SCN9A (biochemical pActivity 5.57)
PD190872: SCN9A (biochemical pActivity 5.57)
PD191266: SCN9A (biochemical pActivity 5.57)
PD191488: SCN9A (biochemical pActivity 5.57)
PD191489: SCN9A (biochemical pActivity 5.57)
